Gene list: CAMA1_BREAST
Species: Homo sapiens
Database: Harmonizome dataset CCLE Cell Line Proteomics
Description: Breast Invasive Lobular Carcinoma cell line (Cancer Cell Line Encyclopedia)
Link: https://depmap.org/portal/cell_line/CAMA1_BREAST
Set type: cell line
Association: gene-cell line associations by differential expression of genes across cell lines
Measurement: protein expression by mass spectrometry

Genes (300):
ABHD17C, CHRNE, ZNF703, LYRM2, HAUS5, UBL7, MT1G, KAT2A, THBS2, NUP62, ACVR1, AMPD3, KRT6B, NME1, WLS, MED8, NDUFAF3, FTL, APOC1, FAM241A, L2HGDH, TRAK2, HOMER2, NOL7, CTBS,
MBD6, ESCO1, LAMA4, FOLR1, EXOSC6, SPRR3, LSM12, MFGE8, GGACT, PBK, PLEK2, PTPMT1, PCLAF, MTCL1, TRMU, KCNN4, SP110, HNRNPA1, TFR2, MDC1, IL18, RAB8B, ZNF280D, MPRIP, MYO5A,
SF3B2, PGAM1, BRAT1, MYO1C, MCM5, AMACR, CGREF1, PHLDB3, RRAGC, DVL3, SEC63, USP8, SERPINA1, EVL, MED20, PRR11, TGIF1, PPIG, FPGS, RPLP0, MTHFD1L, IER3IP1, TOM1, TBC1D13, ARSL,
PRDX4, ITPR3, VEZF1, INIP, TBC1D7, ETNK1, PCMTD1, LMAN2, TPBG, RPL36AL, RAB34, EPHX4, PET117, LGALS3, EPHA2, RABEP1, PPIL4, DEK, PRRC2B, DMAC1, TIMP3, ITPR1, CBS, AP4M1, CFAP100,
GIT1, NFX1, MAP3K4, NDUFB3, MGRN1, VGLL1, DHRS13, CD44, NKX2-1, GSK3A, LAMTOR5, YBX1, PDLIM1, SNAPC3, CALD1, RBM25, TEAD1, PRC1, ST7, FIS1, CASP3, CHSY1, FLII, FAAH, SKA1,
L3MBTL2, TMEM237, PODXL2, MBLAC2, PANX1, FAM168A, STING1, UPF1, PSMB10, NR2F1, SOAT1, PODXL, WRAP53, RPUSD3, ARHGAP17, PSMC2, GTF3A, PINX1, NCOR2, PCBP3, CDC37, PTGES3, PGM1, DDX6, ORMDL2,
LIPE, FNIP1, CRAT, PAPSS2, CAVIN1, CNN1, ANKRD11, HLA-DRB1, HLA-B, PRKCD, ARL5B, SGO2, ATP12A, EIF4A1, RPL21, TRABD, GPD2, BIN1, TARBP1, LPIN3, COPRS, FECH, DAZAP2, RPS15A, TIMP1,
FMNL1, ANXA1, SERPINF1, SF3A1, TMEM87A, PKM, HK2, DBN1, DNM2, PEX7, NUF2, IRAG2, TMC4, MAP4K4, GNAI3, UIMC1, IRF9, AGK, RPL35A, PPP3R2, MYO1G, UBL4A, SPOP, ACTN1, CEP68,
CEP250, MPHOSPH6, ALG12, CYB5B, RMDN2, MESD, HAGH, MAP7D2, SYNM, TULP3, LDAH, G3BP1, CTDSPL, ATP5PO, TALDO1, KIF13B, ANP32E, JMY, RBM5, TMED10, MMP15, OAT, UNC119, ALDH3B1, MTHFD2L,
GRK2, SMURF1, INAVA, EIF2AK2, ABCF2, CNPY4, SIPA1L1, ORC2, NR5A1, ATXN1, NUBP2, ANKRD22, TRIM5, DMAC2, JPT1, DCP1A, ANP32B, SAMSN1, PRPH, EMC8, BRD4, WDR54, LAMA3, ITGB3, ATP2B1,
CTR9, H1-4, GIPC1, HELZ2, COMMD7, WDSUB1, RBM26, UHRF1, PAIP2, GAMT, DYNC1LI2, RNF130, YY1AP1, MRPL10, FRAS1, CPEB3, PTPN23, PRKRIP1, DCAF5, LSM7, JUND, MAP3K20, GTF2E2, FRA10AC1, MED26,
POLR1D, GPN2, MECP2, ADAM10, ZBTB21, EEF1AKMT2, PCGF2, SUCLG1, ETFDH, CNPY3, CSTA, PGPEP1, EHD1, CTSL, ZMAT5, CRIPT, ATF7IP, CTU1, SORT1, HELLS, B4GALT3, NSMCE2, AP2A2, SPAG5, IRF2BP2
